# distal arthrogryposis type 1C

Organism: Homo sapiens
Source: Alliance of Genome Resources disease annotations
Evidence codes: IAGP association of genotype and phenotype

A distal arthrogryposis type 1 characterized by congenital contractures, scoliosis, and short stature that has material basis in heterozygous or homozygous mutation in the MYLPF gene on chromosome 16p11.2.

Associated genes (1):
- MYL11 (myosin light chain 11): implicated, IAGP

Identifier: DOID:0112190
Synonyms: DA1C
Parent terms: is a autosomal genetic disease; is a distal arthrogryposis type 1
